# DNA translocase activity

Organism: Bos taurus
Source: Gene Ontology annotations
Aspect: molecular function
Evidence codes: IBA biological aspect of ancestor; IEA electronic annotation; ISS sequence or structural similarity

Generation of movement along a single- or double-stranded DNA molecule, driven by ATP hydrolysis.

Genes annotated directly (2):
- HLTF (helicase like transcription factor): enables, IEA
- ERCC6L (ERCC excision repair 6 like, spindle assembly checkpoint helicase): enables, ISS; IBA; IEA

Identifier: GO:0015616
Parent terms: is a ATP-dependent activity, acting on DNA
